potassium ion transmembrane transport (GO:0071805)
Homo sapiens, miEAA, GO Annotations indirect mature

microRNAs (1016):
hsa-miR-1199-3p, hsa-miR-30c-1-3p, hsa-miR-7-2-3p, hsa-miR-4302, hsa-miR-548b-5p, hsa-miR-4729, hsa-miR-3170, hsa-miR-5571-5p, hsa-miR-6826-3p, hsa-miR-548x-5p, hsa-miR-570-3p, hsa-miR-6786-5p, hsa-miR-4433a-3p, hsa-miR-371b-5p, hsa-miR-6828-5p, hsa-miR-6759-3p, hsa-miR-6792-3p, hsa-miR-4750-3p, hsa-miR-377-5p, hsa-miR-4421, hsa-miR-31-3p, hsa-miR-6851-3p, hsa-miR-3665, hsa-miR-3689d, hsa-miR-1245b-3p,
hsa-miR-6780b-5p, hsa-miR-6847-5p, hsa-miR-6734-3p, hsa-miR-520g-3p, hsa-miR-4525, hsa-miR-8082, hsa-miR-521, hsa-miR-4784, hsa-miR-302d-5p, hsa-miR-3117-5p, hsa-miR-510-3p, hsa-miR-4276, hsa-miR-601, hsa-miR-890, hsa-miR-6752-5p, hsa-miR-383-3p, hsa-miR-411-5p, hsa-miR-6724-5p, hsa-miR-4714-3p, hsa-miR-103a-3p, hsa-miR-372-3p, hsa-miR-1976, hsa-miR-4433b-3p, hsa-miR-4436b-3p, hsa-miR-4537,
hsa-miR-937-5p, hsa-miR-423-5p, hsa-miR-513b-3p, hsa-miR-4687-5p, hsa-miR-506-5p, hsa-miR-1305, hsa-miR-2355-5p, hsa-miR-4731-3p, hsa-miR-6790-3p, hsa-miR-4430, hsa-miR-3135b, hsa-miR-450b-5p, hsa-miR-759, hsa-miR-525-5p, hsa-miR-190a-3p, hsa-miR-10a-5p, hsa-miR-6780a-5p, hsa-miR-4760-5p, hsa-miR-206, hsa-miR-548aa, hsa-miR-7113-3p, hsa-miR-7106-5p, hsa-miR-4635, hsa-miR-4446-3p, hsa-miR-6842-3p,
hsa-miR-511-3p, hsa-miR-1827, hsa-miR-15a-3p, hsa-miR-487a-3p, hsa-miR-665, hsa-miR-1245b-5p, hsa-miR-4464, hsa-miR-4744, hsa-miR-2277-5p, hsa-miR-6133, hsa-miR-20b-5p, hsa-miR-30b-3p, hsa-miR-1197, hsa-miR-548as-5p, hsa-miR-7108-3p, hsa-miR-548c-3p, hsa-miR-4723-5p, hsa-miR-939-3p, hsa-miR-4316, hsa-miR-8054, hsa-miR-548ar-3p, hsa-miR-331-3p, hsa-miR-6715b-5p, hsa-miR-7107-5p, hsa-miR-3943,
hsa-let-7b-5p, hsa-miR-6769b-3p, hsa-miR-3189-5p, hsa-miR-520a-5p, hsa-miR-2053, hsa-miR-1323, hsa-miR-4717-5p, hsa-miR-3936, hsa-miR-4441, hsa-miR-3133, hsa-miR-379-3p, hsa-miR-556-5p, hsa-miR-378a-5p, hsa-miR-519b-3p, hsa-miR-92a-2-5p, hsa-miR-5006-3p, hsa-miR-556-3p, hsa-miR-302a-3p, hsa-miR-140-3p, hsa-let-7g-3p, hsa-miR-5704, hsa-miR-6867-3p, hsa-miR-4758-3p, hsa-miR-4709-5p, hsa-miR-520f-3p,
hsa-miR-3152-5p, hsa-miR-4789-3p, hsa-miR-3689a-3p, hsa-miR-6079, hsa-miR-4797-5p, hsa-miR-324-3p, hsa-miR-6131, hsa-miR-548j-5p, hsa-miR-3913-5p, hsa-miR-6781-3p, hsa-miR-4271, hsa-miR-3689b-3p, hsa-miR-520a-3p, hsa-miR-3183, hsa-miR-6816-5p, hsa-miR-4711-3p, hsa-miR-4458, hsa-miR-29b-1-5p, hsa-miR-4701-5p, hsa-miR-421, hsa-miR-1185-2-3p, hsa-miR-4269, hsa-miR-548ah-5p, hsa-miR-3145-5p, hsa-miR-5010-5p,
hsa-miR-363-3p, hsa-miR-4723-3p, hsa-miR-1295b-3p, hsa-miR-302c-3p, hsa-miR-3682-5p, hsa-miR-197-3p, hsa-miR-3184-5p, hsa-miR-616-5p, hsa-miR-636, hsa-miR-133b, hsa-miR-548az-3p, hsa-let-7c-3p, hsa-miR-4680-5p, hsa-miR-374b-5p, hsa-miR-888-5p, hsa-miR-4775, hsa-miR-195-5p, hsa-miR-1914-5p, hsa-miR-6507-5p, hsa-miR-5689, hsa-miR-511-5p, hsa-miR-5586-5p, hsa-let-7i-5p, hsa-miR-6892-3p, hsa-miR-2681-3p,
hsa-miR-6089, hsa-miR-7158-3p, hsa-miR-4700-5p, hsa-miR-4287, hsa-miR-4739, hsa-miR-3691-3p, hsa-miR-1281, hsa-miR-4795-3p, hsa-miR-335-5p, hsa-miR-548m, hsa-miR-4263, hsa-miR-4655-5p, hsa-let-7g-5p, hsa-miR-130b-3p, hsa-miR-7704, hsa-miR-6768-5p, hsa-miR-6134, hsa-miR-34b-3p, hsa-miR-548av-5p, hsa-miR-6860, hsa-miR-18a-3p, hsa-miR-623, hsa-miR-1268b, hsa-miR-576-3p, hsa-miR-552-5p,
hsa-miR-7-5p, hsa-miR-6128, hsa-miR-5681b, hsa-miR-302e, hsa-miR-548d-5p, hsa-miR-362-5p, hsa-miR-4999-5p, hsa-miR-6883-5p, hsa-miR-501-5p, hsa-miR-651-3p, hsa-miR-194-3p, hsa-miR-619-5p, hsa-miR-218-5p, hsa-miR-7155-5p, hsa-miR-8073, hsa-miR-4780, hsa-let-7f-2-3p, hsa-miR-340-5p, hsa-miR-6893-5p, hsa-miR-3529-3p, hsa-miR-519c-3p, hsa-miR-6515-5p, hsa-miR-5588-3p, hsa-miR-3155b, hsa-miR-548bb-3p,
hsa-miR-16-5p, hsa-miR-4252, hsa-miR-4473, hsa-miR-4716-5p, hsa-miR-596, hsa-miR-1284, hsa-miR-3199, hsa-miR-3188, hsa-miR-1199-5p, hsa-miR-6124, hsa-miR-3664-3p, hsa-miR-548e-3p, hsa-miR-4707-5p, hsa-miR-4256, hsa-miR-324-5p, hsa-miR-4799-5p, hsa-miR-4793-3p, hsa-miR-7703, hsa-miR-4789-5p, hsa-miR-1288-3p, hsa-miR-6069, hsa-miR-6808-5p, hsa-miR-920, hsa-let-7i-3p, hsa-miR-4718,
hsa-miR-550a-3-5p, hsa-miR-657, hsa-miR-92a-3p, hsa-miR-4634, hsa-miR-4720-5p, hsa-miR-514b-3p, hsa-miR-4514, hsa-miR-4279, hsa-miR-4757-5p, hsa-miR-6779-3p, hsa-miR-1286, hsa-miR-675-3p, hsa-miR-519d-3p, hsa-miR-4774-5p, hsa-miR-100-5p, hsa-miR-27b-5p, hsa-miR-622, hsa-miR-1-5p, hsa-miR-6893-3p, hsa-miR-4290, hsa-miR-370-3p, hsa-miR-942-5p, hsa-miR-196a-3p, hsa-miR-625-3p, hsa-miR-2277-3p,
hsa-miR-6779-5p, hsa-miR-3920, hsa-miR-4774-3p, hsa-miR-6731-5p, hsa-miR-3134, hsa-miR-130b-5p, hsa-miR-133a-3p, hsa-miR-3065-5p, hsa-miR-1273h-5p, hsa-miR-6756-5p, hsa-miR-548ac, hsa-miR-6728-5p, hsa-miR-5089-5p, hsa-miR-5194, hsa-miR-148a-3p, hsa-miR-2682-3p, hsa-miR-3914, hsa-miR-6842-5p, hsa-miR-30a-3p, hsa-miR-6747-3p, hsa-miR-4663, hsa-miR-488-3p, hsa-miR-500a-3p, hsa-miR-515-5p, hsa-miR-329-3p,
hsa-miR-4696, hsa-miR-1275, hsa-miR-135b-3p, hsa-miR-223-5p, hsa-miR-4426, hsa-miR-548at-3p, hsa-miR-6505-5p, hsa-miR-4434, hsa-miR-3153, hsa-miR-19b-3p, hsa-miR-369-3p, hsa-miR-6738-5p, hsa-miR-4683, hsa-miR-4480, hsa-miR-3065-3p, hsa-miR-6785-5p, hsa-miR-4534, hsa-miR-4470, hsa-miR-371a-5p, hsa-miR-4796-3p, hsa-miR-5590-3p, hsa-miR-3160-5p, hsa-miR-4284, hsa-miR-1292-3p, hsa-miR-6891-3p,
hsa-miR-3157-5p, hsa-miR-624-3p, hsa-miR-6832-5p, hsa-miR-6871-5p, hsa-miR-541-3p, hsa-miR-1233-5p, hsa-miR-6832-3p, hsa-miR-5699-5p, hsa-miR-4749-3p, hsa-miR-4666a-5p, hsa-miR-654-3p, hsa-miR-1225-3p, hsa-miR-6880-5p, hsa-miR-4425, hsa-miR-497-5p, hsa-miR-5588-5p, hsa-miR-582-3p, hsa-miR-8061, hsa-miR-4450, hsa-miR-372-5p, hsa-miR-6848-3p, hsa-miR-6729-5p, hsa-miR-4763-3p, hsa-miR-593-5p, hsa-miR-642a-5p,
hsa-miR-708-5p, hsa-miR-3941, hsa-miR-4510, hsa-miR-6127, hsa-miR-4761-5p, hsa-miR-520b-3p, hsa-miR-6857-5p, hsa-miR-548a-5p, hsa-let-7a-2-3p, hsa-miR-4448, hsa-miR-484, hsa-miR-548ae-5p, hsa-miR-362-3p, hsa-miR-548au-5p, hsa-miR-4733-5p, hsa-miR-1470, hsa-miR-652-3p, hsa-miR-5189-5p, hsa-miR-3622b-3p, hsa-miR-548as-3p, hsa-miR-210-3p, hsa-miR-4691-5p, hsa-miR-1234-3p, hsa-miR-744-3p, hsa-miR-342-3p,
hsa-miR-940, hsa-miR-5683, hsa-miR-4778-3p, hsa-miR-25-3p, hsa-miR-1271-3p, hsa-miR-186-3p, hsa-miR-6747-5p, hsa-miR-6795-3p, hsa-miR-567, hsa-miR-6754-5p, hsa-miR-507, hsa-miR-149-3p, hsa-miR-6072, hsa-miR-4444, hsa-miR-6749-3p, hsa-miR-5699-3p, hsa-miR-1226-3p, hsa-miR-637, hsa-miR-548i, hsa-miR-4772-3p, hsa-miR-765, hsa-miR-4662a-5p, hsa-miR-3622b-5p, hsa-miR-4753-5p, hsa-miR-4524b-3p,
hsa-miR-3180-3p, hsa-miR-550a-5p, hsa-miR-767-5p, hsa-miR-7976, hsa-miR-548w, hsa-miR-6130, hsa-miR-3621, hsa-miR-24-3p, hsa-miR-6504-3p, hsa-miR-764, hsa-miR-3671, hsa-miR-543, hsa-miR-4668-5p, hsa-miR-548aj-5p, hsa-miR-6509-5p, hsa-miR-548ay-5p, hsa-miR-559, hsa-miR-5003-3p, hsa-miR-185-5p, hsa-miR-192-3p, hsa-miR-1291, hsa-miR-5186, hsa-miR-449c-5p, hsa-miR-6765-3p, hsa-miR-367-5p,
hsa-miR-526b-3p, hsa-miR-548p, hsa-miR-6746-5p, hsa-let-7a-5p, hsa-miR-4454, hsa-miR-21-5p, hsa-miR-136-5p, hsa-miR-875-3p, hsa-miR-410-3p, hsa-miR-548f-3p, hsa-miR-5008-5p, hsa-miR-1237-3p, hsa-miR-3652, hsa-miR-2115-3p, hsa-miR-373-5p, hsa-miR-663b, hsa-miR-7157-5p, hsa-miR-6752-3p, hsa-miR-766-3p, hsa-miR-4795-5p, hsa-miR-9-5p, hsa-miR-4656, hsa-miR-548h-3p, hsa-miR-6086, hsa-miR-8052,
hsa-miR-4505, hsa-miR-513a-5p, hsa-miR-5011-5p, hsa-miR-873-5p, hsa-miR-7110-5p, hsa-miR-5193, hsa-miR-625-5p, hsa-miR-5692c, hsa-miR-6867-5p, hsa-miR-3927-3p, hsa-miR-3978, hsa-miR-8085, hsa-miR-485-5p, hsa-miR-3187-5p, hsa-miR-520c-3p, hsa-miR-548a-3p, hsa-miR-4500, hsa-miR-1537-5p, hsa-miR-1913, hsa-miR-6823-5p, hsa-miR-28-3p, hsa-miR-3190-3p, hsa-miR-6516-5p, hsa-miR-143-5p, hsa-miR-7978,
hsa-miR-5583-3p, hsa-miR-6782-5p, hsa-miR-6076, hsa-miR-6782-3p, hsa-miR-2467-5p, hsa-miR-101-3p, hsa-miR-495-5p, hsa-miR-493-3p, hsa-miR-6852-5p, hsa-miR-3194-5p, hsa-miR-365b-5p, hsa-miR-4467, hsa-miR-548ay-3p, hsa-miR-6845-3p, hsa-miR-7-1-3p, hsa-miR-6787-3p, hsa-miR-6793-3p, hsa-miR-3147, hsa-miR-661, hsa-miR-3924, hsa-miR-6720-5p, hsa-miR-4662b, hsa-miR-4516, hsa-miR-3139, hsa-miR-4647,
hsa-miR-186-5p, hsa-miR-4474-5p, hsa-miR-4270, hsa-miR-124-3p, hsa-miR-887-5p, hsa-miR-147a, hsa-miR-4755-5p, hsa-miR-550b-2-5p, hsa-miR-296-5p, hsa-miR-4264, hsa-miR-3913-3p, hsa-miR-8089, hsa-miR-658, hsa-miR-129-2-3p, hsa-miR-3173-5p, hsa-miR-6739-5p, hsa-miR-127-3p, hsa-miR-1228-3p, hsa-miR-138-5p, hsa-miR-455-5p, hsa-miR-615-5p, hsa-miR-514a-3p, hsa-miR-6801-5p, hsa-miR-874-5p, hsa-miR-3152-3p,
hsa-miR-6499-3p, hsa-miR-4755-3p, hsa-miR-548ad-5p, hsa-miR-5100, hsa-miR-373-3p, hsa-miR-4713-5p, hsa-miR-576-5p, hsa-miR-1249-5p, hsa-miR-1322, hsa-miR-6840-3p, hsa-miR-5690, hsa-miR-4423-5p, hsa-miR-6506-5p, hsa-miR-6501-5p, hsa-miR-935, hsa-miR-4649-3p, hsa-miR-28-5p, hsa-miR-214-3p, hsa-miR-3196, hsa-miR-6727-3p, hsa-miR-5589-3p, hsa-miR-6856-3p, hsa-miR-3663-5p, hsa-miR-520h, hsa-miR-3977,
hsa-miR-3672, hsa-miR-1247-3p, hsa-miR-3622a-3p, hsa-miR-518a-5p, hsa-miR-152-3p, hsa-miR-4487, hsa-miR-4298, hsa-miR-142-3p, hsa-miR-4707-3p, hsa-miR-548z, hsa-miR-548y, hsa-miR-4760-3p, hsa-miR-4435, hsa-miR-634, hsa-miR-6855-5p, hsa-miR-4673, hsa-miR-6833-3p, hsa-miR-7845-5p, hsa-miR-2682-5p, hsa-miR-762, hsa-miR-34b-5p, hsa-miR-578, hsa-miR-548aq-3p, hsa-miR-4475, hsa-miR-6721-5p,
hsa-miR-17-5p, hsa-miR-3620-5p, hsa-miR-297, hsa-miR-4759, hsa-miR-3609, hsa-miR-6797-5p, hsa-miR-548am-3p, hsa-miR-4296, hsa-miR-6875-3p, hsa-miR-4749-5p, hsa-miR-181c-3p, hsa-miR-574-5p, hsa-miR-548aq-5p, hsa-miR-541-5p, hsa-miR-515-3p, hsa-miR-1260b, hsa-miR-6809-3p, hsa-miR-654-5p, hsa-miR-1267, hsa-miR-1468-3p, hsa-miR-154-3p, hsa-miR-7111-5p, hsa-miR-4281, hsa-miR-6776-3p, hsa-miR-519e-3p,
hsa-miR-4265, hsa-miR-4310, hsa-miR-548aj-3p, hsa-miR-6878-5p, hsa-miR-5584-5p, hsa-miR-3155a, hsa-miR-5695, hsa-miR-6515-3p, hsa-miR-2276-5p, hsa-miR-6851-5p, hsa-miR-6512-3p, hsa-miR-7161-3p, hsa-miR-454-3p, hsa-miR-1343-3p, hsa-miR-6823-3p, hsa-miR-3177-5p, hsa-miR-892c-5p, hsa-miR-211-5p, hsa-miR-6803-3p, hsa-miR-6751-3p, hsa-miR-4724-3p, hsa-miR-4697-3p, hsa-miR-3682-3p, hsa-miR-5591-5p, hsa-miR-602,
hsa-miR-4492, hsa-miR-660-3p, hsa-miR-588, hsa-miR-106b-5p, hsa-miR-6879-5p, hsa-miR-4517, hsa-miR-612, hsa-miR-561-5p, hsa-let-7e-5p, hsa-miR-548j-3p, hsa-miR-3142, hsa-miR-4275, hsa-miR-4649-5p, hsa-miR-450b-3p, hsa-miR-6788-5p, hsa-miR-6756-3p, hsa-miR-7848-3p, hsa-miR-6771-5p, hsa-miR-3171, hsa-miR-6889-3p, hsa-miR-4282, hsa-miR-3680-3p, hsa-miR-1253, hsa-miR-5787, hsa-miR-4446-5p,
hsa-miR-548bb-5p, hsa-miR-3646, hsa-miR-8072, hsa-miR-202-3p, hsa-miR-106a-5p, hsa-miR-7110-3p, hsa-miR-548h-5p, hsa-miR-3116, hsa-miR-26b-5p, hsa-miR-519e-5p, hsa-miR-508-5p, hsa-miR-301b-3p, hsa-miR-1914-3p, hsa-miR-888-3p, hsa-miR-5197-5p, hsa-miR-4706, hsa-miR-3166, hsa-miR-6890-3p, hsa-miR-3650, hsa-miR-4685-3p, hsa-miR-6817-5p, hsa-miR-29b-2-5p, hsa-miR-6824-5p, hsa-miR-2467-3p, hsa-miR-557,
hsa-miR-4642, hsa-miR-4645-5p, hsa-miR-212-5p, hsa-miR-5703, hsa-miR-3975, hsa-miR-548t-3p, hsa-miR-144-3p, hsa-let-7c-5p, hsa-miR-3187-3p, hsa-miR-889-3p, hsa-miR-150-5p, hsa-miR-125b-5p, hsa-miR-627-3p, hsa-miR-3122, hsa-miR-4312, hsa-miR-1285-3p, hsa-miR-455-3p, hsa-miR-548ak, hsa-miR-153-5p, hsa-miR-4675, hsa-miR-6726-5p, hsa-miR-4768-3p, hsa-miR-5582-3p, hsa-miR-3149, hsa-miR-548s,
hsa-miR-4703-3p, hsa-miR-3960, hsa-miR-6753-5p, hsa-miR-204-5p, hsa-miR-183-5p, hsa-miR-2114-5p, hsa-miR-6778-5p, hsa-miR-4533, hsa-miR-20a-5p, hsa-miR-4799-3p, hsa-miR-148b-3p, hsa-miR-6719-3p, hsa-miR-6735-5p, hsa-miR-10b-5p, hsa-miR-15a-5p, hsa-miR-7974, hsa-miR-6797-3p, hsa-miR-4646-5p, hsa-miR-411-3p, hsa-miR-6817-3p, hsa-miR-302b-3p, hsa-miR-489-3p, hsa-miR-302b-5p, hsa-miR-29a-5p, hsa-miR-582-5p,
hsa-miR-608, hsa-miR-3191-3p, hsa-miR-1290, hsa-miR-1277-5p, hsa-miR-3176, hsa-miR-6736-3p, hsa-miR-190a-5p, hsa-miR-1911-3p, hsa-miR-3179, hsa-miR-613, hsa-miR-605-5p, hsa-miR-328-3p, hsa-miR-629-3p, hsa-miR-221-5p, hsa-miR-4747-3p, hsa-miR-30c-2-3p, hsa-miR-7152-3p, hsa-miR-6890-5p, hsa-miR-548l, hsa-miR-6849-3p, hsa-miR-301a-3p, hsa-miR-7515, hsa-miR-6799-3p, hsa-miR-7111-3p, hsa-miR-6716-5p,
hsa-miR-6720-3p, hsa-miR-922, hsa-miR-18b-3p, hsa-miR-4436a, hsa-miR-23b-3p, hsa-miR-2114-3p, hsa-miR-548aw, hsa-miR-329-5p, hsa-miR-520d-3p, hsa-miR-510-5p, hsa-miR-132-5p, hsa-miR-4722-3p, hsa-miR-2116-3p, hsa-miR-6728-3p, hsa-miR-1270, hsa-miR-4486, hsa-miR-1268a, hsa-miR-671-5p, hsa-miR-203b-3p, hsa-miR-3922-5p, hsa-miR-766-5p, hsa-miR-548ap-5p, hsa-miR-122-5p, hsa-miR-548ah-3p, hsa-miR-1207-5p,
hsa-miR-4632-5p, hsa-miR-564, hsa-miR-4728-5p, hsa-miR-34a-5p, hsa-miR-6129, hsa-miR-1203, hsa-miR-1910-5p, hsa-miR-3180-5p, hsa-miR-331-5p, hsa-miR-1228-5p, hsa-miR-3911, hsa-miR-192-5p, hsa-miR-548au-3p, hsa-miR-3666, hsa-miR-6827-5p, hsa-miR-6885-3p, hsa-miR-15b-5p, hsa-miR-6516-3p, hsa-miR-1272, hsa-miR-6165, hsa-miR-5586-3p, hsa-miR-6757-3p, hsa-miR-4257, hsa-miR-1-3p, hsa-miR-4322,
hsa-miR-548d-3p, hsa-miR-4725-3p, hsa-miR-5590-5p, hsa-miR-1227-3p, hsa-miR-1205, hsa-miR-586, hsa-miR-3148, hsa-miR-6775-3p, hsa-miR-1909-3p, hsa-miR-6818-5p, hsa-miR-500b-5p, hsa-miR-6865-3p, hsa-miR-432-5p, hsa-miR-98-5p, hsa-miR-3942-3p, hsa-miR-6873-3p, hsa-miR-6811-5p, hsa-miR-4695-5p, hsa-miR-6074, hsa-miR-4672, hsa-miR-3934-5p, hsa-miR-4769-3p, hsa-miR-6829-5p, hsa-miR-574-3p, hsa-miR-509-3-5p,
hsa-miR-4667-5p, hsa-miR-760, hsa-miR-374a-5p, hsa-miR-6742-3p, hsa-miR-6786-3p, hsa-miR-181d-3p, hsa-miR-142-5p, hsa-miR-6511b-5p, hsa-miR-562, hsa-miR-4665-5p, hsa-miR-519a-3p, hsa-miR-33b-3p, hsa-miR-4667-3p, hsa-miR-520e-3p, hsa-miR-4293, hsa-miR-548ab, hsa-miR-6783-5p, hsa-miR-548n, hsa-miR-3926, hsa-miR-335-3p, hsa-miR-125a-3p, hsa-miR-32-5p, hsa-miR-513c-5p, hsa-miR-6732-5p, hsa-miR-20b-3p,
hsa-miR-6722-3p, hsa-miR-4418, hsa-miR-4509, hsa-let-7d-5p, hsa-miR-296-3p, hsa-miR-1206, hsa-miR-30e-3p, hsa-miR-3180, hsa-miR-215-5p, hsa-miR-93-5p, hsa-miR-139-5p, hsa-miR-6715a-3p, hsa-miR-19a-3p, hsa-miR-3189-3p, hsa-miR-361-3p, hsa-miR-4692, hsa-miR-4490, hsa-miR-3620-3p, hsa-miR-3619-5p, hsa-miR-6821-3p, hsa-miR-644a, hsa-miR-4999-3p, hsa-miR-5697, hsa-miR-5589-5p, hsa-miR-4639-5p,
hsa-miR-498-5p, hsa-miR-4748, hsa-miR-3922-3p, hsa-miR-6807-5p, hsa-miR-548k, hsa-miR-196b-5p, hsa-miR-6730-5p, hsa-miR-4498, hsa-miR-6884-5p, hsa-miR-5000-3p, hsa-miR-365a-5p, hsa-miR-5580-3p, hsa-miR-4511, hsa-miR-1299, hsa-miR-548g-5p, hsa-miR-548o-3p, hsa-miR-548ae-3p, hsa-miR-1324, hsa-miR-6085, hsa-miR-302d-3p, hsa-miR-505-3p, hsa-miR-2681-5p, hsa-miR-30a-5p, hsa-miR-7108-5p, hsa-miR-4741,
hsa-miR-7850-5p, hsa-miR-509-5p, hsa-miR-6825-5p, hsa-miR-193b-5p, hsa-miR-6768-3p, hsa-miR-4300, hsa-miR-620, hsa-miR-6843-3p, hsa-let-7f-5p, hsa-miR-512-3p, hsa-miR-548ap-3p, hsa-miR-4524a-3p, hsa-miR-7151-3p, hsa-miR-212-3p, hsa-miR-5196-5p, hsa-miR-744-5p, hsa-miR-1233-3p, hsa-miR-367-3p, hsa-miR-761, hsa-miR-504-3p, hsa-miR-5693, hsa-miR-6783-3p, hsa-miR-4688, hsa-miR-5001-5p, hsa-miR-5696,
hsa-miR-126-5p, hsa-miR-129-1-3p, hsa-miR-5702, hsa-miR-3662, hsa-miR-590-3p, hsa-miR-4438, hsa-miR-4747-5p, hsa-miR-3150b-3p, hsa-miR-548c-5p, hsa-miR-4793-5p, hsa-miR-130a-3p, hsa-miR-6773-5p, hsa-miR-4724-5p, hsa-miR-3689c, hsa-miR-223-3p, hsa-miR-9500, hsa-miR-1302, hsa-miR-4428, hsa-miR-1250-3p, hsa-miR-4433a-5p, hsa-miR-323a-5p, hsa-miR-129-5p, hsa-miR-486-3p, hsa-miR-4295, hsa-miR-6083,
hsa-miR-3127-3p, hsa-miR-8485, hsa-miR-6830-3p, hsa-miR-1185-1-3p, hsa-miR-6814-5p, hsa-miR-377-3p, hsa-miR-1306-5p, hsa-miR-6831-5p, hsa-miR-519d-5p, hsa-miR-7847-3p, hsa-miR-548o-5p, hsa-miR-3613-3p, hsa-miR-4651, hsa-miR-6870-5p, hsa-miR-4469, hsa-miR-769-3p, hsa-miR-4722-5p, hsa-miR-6864-5p, hsa-miR-6513-5p, hsa-miR-4801, hsa-miR-4768-5p, hsa-miR-6878-3p, hsa-miR-548f-5p, hsa-miR-375-3p, hsa-miR-6836-3p,
hsa-miR-4731-5p, hsa-miR-4267, hsa-miR-6733-5p, hsa-miR-5681a, hsa-miR-1321, hsa-miR-6766-5p, hsa-miR-7843-5p, hsa-miR-6744-3p, hsa-miR-548x-3p, hsa-miR-4781-3p, hsa-miR-30d-3p, hsa-miR-92b-3p, hsa-miR-7977, hsa-miR-585-3p, hsa-miR-155-5p, hsa-miR-33a-5p, hsa-miR-4756-5p, hsa-miR-944, hsa-miR-204-3p, hsa-miR-1587, hsa-miR-6778-3p, hsa-miR-603, hsa-miR-196a-5p, hsa-miR-6830-5p, hsa-miR-873-3p,
hsa-miR-339-5p, hsa-miR-514b-5p, hsa-miR-5692b, hsa-miR-527, hsa-miR-6864-3p, hsa-miR-203a-3p, hsa-miR-3119, hsa-miR-4753-3p, hsa-miR-146b-3p, hsa-miR-548am-5p, hsa-miR-4455, hsa-miR-548ar-5p, hsa-miR-4313, hsa-miR-3182, hsa-miR-1236-3p, hsa-miR-5698
